# renal sodium ion transport

Organism: Drosophila melanogaster
Source: Gene Ontology annotations
Aspect: biological process
Evidence codes: IMP mutant phenotype

The directed movement of sodium ions (Na+) by the renal system.

Genes annotated directly (2):
- Nha1 (Na[+]/H[+] hydrogen antiporter 1): involved in, IMP PMID:18628302
- Nha2 (Na[+]/H[+] hydrogen antiporter 2): involved in, IMP PMID:18628302

Identifier: GO:0003096
Parent terms: is a renal system process; is a sodium ion transport
